DisGeNET Gene-Disease Associations
Organism: Homo sapiens
Source: Harmonizome
Gene-disease associations sourced from curated repositories, GWAS catalogues, animal models and the scientific literature

## Viral Uveitis
Genes: DCPS, IL10, IL6, SLURP1

## Delusion Of Persecution
Genes: DAOA, GRIN1, LIFR

## Intranuclear Rod Myopathy
Genes: ACTA1, ACTB

## Major Neurocognitive Disorder
Genes: SMUG1

## Orbital Craniosynostosis
Genes: P4HB

## Bull'S Eye Macular Dystrophy
Genes: PROM1

## Iga Pemphigus
Genes: DSC1

## Invasive Apocrine Breast Carcinoma
Genes: EGFR, ERBB2

## Chronic Arthropathy
Genes: COX8A, RNASE1

## Chronic Gingivitis
Genes: BTK, CCR5, TLR2

## Lymphoblastic B-Cell Lymphoma
Genes: CSF1R, FCER2, MME, MYC

## Erythrokeratoderma, Reticular
Genes: KRT1, KRT10

## Dermatoglyphs - Skin Lines
Genes: AQP5, SLC14A1, SMARCAD1

## Marginal Ulcer
Genes: EDN1, GAST, IL1B

## Benign Focal Epilepsy, Childhood
Genes: KCNT1

## Impaired Oxygen Delivery
Genes: ACE

## Concha Bullosa
Genes: ADAM33, CSF2, LAMC2, S100A8

## Familial Multiple Factor Deficiency Syndrome
Genes: COX8A, F3, F8, LMAN1, MCFD2

## Delayed Dark Adaptation
increase in time required for the eye to recover its sensitivity in the dark following exposure to bright lights (Mammalian Phenotype Ontology, MP_0003011)
Genes: RDH5

## Gonadotropin Releasing Factor Deficiency
Genes: ANOS1, FGFR1, PROK2, PROKR2, SERPINA4

## Wieacker-Wolff Syndrome
Genes: ZC4H2

## Nodoventricular Accessory Pathway
Genes: PRKAG2

## Abnormality Of The Epididymis
An abnormality of the epididymis. (Human Phenotype Ontology, HP_0009714)
Genes: DHH, NKX3-2

## Endocarditis Enterococcal
Genes: PRF1

## Resorption Of Mandible
Genes: FGFR1OP2

## Otulin-Related Autoinflammatory Syndrome
Genes: OTULIN, TNF

## Atlantoaxial Instability
Abnormally increased movement at the junction between the first cervical (atlas) and the second cervical (axis) vertebrae as a result of either a bony or ligamentous anomaly. (Human Phenotype Ontology, HP_0003467)
Genes: DDR2, DYM, FKBP14, GATA1, PCYT1A, SRC

## Progressive Cerebellar Degeneration
Genes: AGTPBP1, APTX, ATXN1, CACNA1A, PNPLA6

## Benign Essential Blepharospasm
Benign essential blepharospasm (BEB) is a cerebral focal and functional dystonia characterized by involuntary excessive blinking that can lead, in severe cases, to functional blindness due to the impossibility of re-opening the eyes at will. (Orphanet Rare Disease Ontology, Orphanet_93955)
Genes: DRD5, SYNGAP1, TOR1A

## Early Cirrhosis
Genes: ABHD5, ALB, IL34, NOS3, PECAM1, TLX2

